episodic pain syndrome, familial, 2
Homo sapiens, GenCC gene-disease validity submissions

Identifier: MONDO:0014246

Genes (1):
- SCN10A (sodium voltage-gated channel alpha subunit 10): limited (autosomal dominant, Ambry Genetics); limited (autosomal dominant, Labcorp Genetics (formerly Invitae)) PMID:23115331 PMID:23986244; strong (autosomal dominant, PanelApp Australia) PMID:23115331 PMID:30554136

Shown not to apply (1):
- SCN10A : no known disease relationship (autosomal dominant, Illumina) PMID:10454712 PMID:23115331
